Organism: Homo sapiens
Source: Human Phenotype Ontology gene annotations

Genes with this phenotype in their diseases (22):
- ADGRG2 (adhesion G protein-coupled receptor G2): Congenital bilateral absence of vas deferens (ORPHA:48, very frequent); X-linked congenital bilateral absence of vas deferens (OMIM:300985)
- AR (androgen receptor): partial androgen insensitivity syndrome (OMIM:312300)
- CEACAM3 (CEA cell adhesion molecule 3): Cystic fibrosis (ORPHA:586, very frequent)
- CEACAM6 (CEA cell adhesion molecule 6): Cystic fibrosis (ORPHA:586, very frequent)
- CFTR (CF transmembrane conductance regulator): Congenital bilateral absence of vas deferens (ORPHA:48, very frequent); Cystic fibrosis (ORPHA:586, very frequent); autosomal recessive congenital bilateral absence of vas deferens (OMIM:277180)
- CLCA4 (chloride channel accessory 4): Cystic fibrosis (ORPHA:586, very frequent)
- DCTN4 (dynactin subunit 4): Cystic fibrosis (ORPHA:586, very frequent)
- EDNRA (endothelin receptor type A): Cystic fibrosis (ORPHA:586, very frequent)
- GCLC (glutamate-cysteine ligase catalytic subunit): Cystic fibrosis (ORPHA:586, very frequent)
- GSTM3 (glutathione S-transferase mu 3): Cystic fibrosis (ORPHA:586, very frequent)
- HFE (homeostatic iron regulator): Cystic fibrosis (ORPHA:586, very frequent)
- HMOX1 (heme oxygenase 1): Cystic fibrosis (ORPHA:586, very frequent)
- HNF1B (HNF1 homeobox B): HNF1B-related autosomal dominant tubulointerstitial kidney disease (ORPHA:93111, occasional)
- KCNN4 (potassium calcium-activated channel subfamily N member 4): Cystic fibrosis (ORPHA:586, very frequent)
- MIF (macrophage migration inhibitory factor): Cystic fibrosis (ORPHA:586, very frequent)
- SERPINA1 (serpin family A member 1): Cystic fibrosis (ORPHA:586, very frequent)
- SLC11A1 (solute carrier family 11 member 1): Cystic fibrosis (ORPHA:586, very frequent)
- SLC26A9 (solute carrier family 26 member 9): Cystic fibrosis (ORPHA:586, very frequent)
- SLC6A14 (solute carrier family 6 member 14): Cystic fibrosis (ORPHA:586, very frequent)
- SLC9A3 (solute carrier family 9 member A3): Cystic fibrosis (ORPHA:586, very frequent)
- STX1A (syntaxin 1A): Cystic fibrosis (ORPHA:586, very frequent)
- TGFB1 (transforming growth factor beta 1): Cystic fibrosis (ORPHA:586, very frequent)

Phenotype: Absent vas deferens
Aplasia (congenital absence) of the vas deferens.
Identifier: HP:0012873
Synonyms: Absent deferent duct; Absent ductus deferens; Congenital absence of the vas deferens
Parent terms: is a Abnormal vas deferens morphology
